peeling skin syndrome 1
Mus musculus, Alliance of Genome Resources disease annotations

A peeling skin syndrome that has material basis in homozygous mutation in the CDSN gene on chromosome 6p21.33.

Identifier: DOID:0070520
Synonyms: generalized inflammatory peeling skin syndrome; inflammatory peeling skin syndrome; peeling skin syndrome type B; PSS1
Parent terms: is a peeling skin syndrome
Evidence codes: IEA electronic annotation

Associated genes (1):
- Cdsn (corneodesmosin): implicated via orthology, IEA based on CDSN (Hsa)
